FAM136A
Homo sapiens, Harmonizome dataset Pathway Commons Protein-Protein Interactions

family with sequence similarity 136, member A.  (NCBI Entrez Gene Database, 84908)

Link: http://www.ncbi.nlm.nih.gov/gene/84908
Set type: interacting protein
Association: protein-protein associations from low-throughput or high-throughput protein-protein interaction data
Measurement: association by data aggregation

Genes (14):
CARM1, FKBP5, HCFC1, KBTBD6, KLHL23, KLHL9, LSM1, NUDCD3, PKN3, RADX, SF3B3, SORT1, SSBP1, UBC
